tRNA binding
Saccharomyces cerevisiae S288C, Gene Ontology annotations

Binding to a transfer RNA.

Identifier: GO:0000049
Parent terms: is a RNA binding
Child terms with annotated genes: methionyl-initiator methionine tRNA binding (3)
Aspect: molecular function
Evidence codes: IBA biological aspect of ancestor; IDA direct assay; IEA electronic annotation; IMP mutant phenotype; IPI physical interaction; ISS sequence or structural similarity; NAS non-traceable author statement; TAS traceable author statement

Genes annotated directly (29):
- ARC1 (Arc1p): enables, IMP PMID:11726524; IEA
- CEX1 (COPI-interacting protein CEX1): enables, IDA PMID:17203074
- CGI121 (Cgi121p): enables, IDA PMID:33277478; IMP PMID:33277478
- DIS3 (exosome catalytic subunit DIS3): enables, IDA PMID:17643380; IMP PMID:17643380
- ELP4 (Elongator subunit ELP4): contributes to, IDA PMID:22343726
- ELP6 (Elongator subunit ELP6): contributes to, IDA PMID:22343726
- GCD11 (translation initiation factor eIF2 subunit gamma): contributes to, IMP PMID:8947054; IBA | enables, IEA
- GCN2 (serine/threonine-protein kinase GCN2): enables, IDA PMID:10983975; IDA PMID:7623840; IMP PMID:7623840
- IFM1 (translation initiation factor 2): enables, IDA PMID:12729623
- IKI1 (Elongator subunit IKI1): contributes to, IDA PMID:22343726; IBA
- IKI3 (Elongator subunit IKI3): enables, IDA PMID:24750273; IBA
- KRE33 (ribosome biosynthesis protein KRE33): enables, IDA PMID:28542199
- KTI12 (Kti12p): enables, IDA (part of tRNA wobble uridine modification) PMID:40226916
- LHP1 (tRNA maturation protein LHP1): enables, IDA PMID:19749380
- LOS1 (Ran GTPase-binding protein LOS1): enables, TAS PMID:11959996; IEA; IBA
- MEX67 (Mex67p): enables, IDA (part of tRNA export from nucleus; part of tRNA processing) PMID:29212662; IDA PMID:29212662
- MOD5 (tRNA dimethylallyltransferase): enables, IDA PMID:23898186
- NAB2 (mRNA-binding protein NAB2): enables, IDA PMID:26220998
- NCL1 (tRNA (cytosine-C5-)-methyltransferase): enables, IDA PMID:17567576
- NCS6 (Ncs6p): enables, IDA PMID:19145231; IEA; IBA
- NEW1 (New1p): enables, IDA PMID:41607283
- PET309 (Pet309p): enables, ISS
- QRI7 (putative N(6)-L-threonylcarbamoyladenine synthase): enables, IDA PMID:33277478
- RQC2 (Rqc2p): enables, IDA PMID:25554787; IBA
- RTT10 (tRNA (34-2'-O)-methyltransferase regulator RTT10): enables, ISS
- SSA1 (Hsp70 family ATPase SSA1): enables, IDA PMID:25853343; IEA
- SSA2 (Hsp70 family chaperone SSA2): enables, IDA PMID:25853343; IEA
- UTP8 (Utp8p): enables, IDA PMID:19370060
- UTP9 (Utp9p): enables, IDA (part of tRNA re-export from nucleus) PMID:19812255

Genes annotated directly: enables, IEA (7):
- MSF1 (phenylalanine--tRNA ligase)
- TRM8 (tRNA (guanine46-N7)-methyltransferase)
- MSE1 (glutamate--tRNA ligase MSE1)
- NCS2 (Ncs2p)
- FRS2 (phenylalanine--tRNA ligase subunit alpha)
- ISM1 (isoleucine--tRNA ligase ISM1)
- ILS1 (isoleucine--tRNA ligase ILS1)

Genes annotated directly: enables, IBA (7):
- SUA5 (threonylcarbamoyladenylate synthase)
- KRS1 (lysine--tRNA ligase KRS1)
- TRM10 (tRNA (guanine(9)-N(1))-methyltransferase)
- SES1 (serine--tRNA ligase SES1)
- DIA4 (putative serine--tRNA ligase DIA4)
- MSK1 (lysine--tRNA ligase MSK1)
- TRM9 (tRNA (carboxymethyluridine(34)-5-O)-methyltransferase)

Complexes and other annotated entities (9):
- 37S mitochondrial small ribosomal subunit: enables, NAS PMID:28154081
- 40S cytosolic small ribosomal subunit: enables, NAS PMID:15340087
- Elongator holoenzyme complex: enables, NAS PMID:18332122
- Mitochondrial ribonuclease P complex: enables, IDA PMID:8366116
- Phenylalanyl-tRNA synthetase complex: enables, IPI PMID:1924298
- trm8-trm82 tRNA (guanine-N(7)-)-methyltransferase: enables, IPI PMID:12403464
- TRM9-TRM112 methyltransferase complex: enables, IPI PMID:20400505
- tRNA (adenine(58)-N(1))-methyltransferase complex: enables, NAS PMID:10330157
- tRNA-intron endonuclease complex: enables, IPI PMID:9200603

Further genes annotated to more specific terms (2):
SUI3 SUI2
